# regulation of macrophage differentiation

Organism: Danio rerio
Source: Gene Ontology annotations
Aspect: biological process
Evidence codes: IMP mutant phenotype

Any process that modulates the frequency, rate or extent of macrophage differentiation.

Genes annotated directly (2):
- bcl6aa (BCL6 transcription repressor aa): acts upstream of or within, IMP PMID:36389136
- ptpn6 (protein tyrosine phosphatase non-receptor type 6): acts upstream of or within, IMP PMID:36645087

Further genes annotated to more specific terms (3):
- irf2bp2b (interferon regulatory factor 2 binding protein 2b)
- qki2 (QKI, KH domain containing, RNA binding 2)
- qkia (QKI, KH domain containing, RNA binding a)

Identifier: GO:0045649
Parent terms: is a regulation of myeloid leukocyte differentiation
Regulates: regulates macrophage differentiation
Child terms with annotated genes: negative regulation of macrophage differentiation (3)
